Organism: Homo sapiens
Source: Human Phenotype Ontology gene annotations

Genes with this phenotype in their diseases (13):
- ANO5 (anoctamin 5): Distal anoctaminopathy (ORPHA:399096)
- DES (desmin): neurogenic scapuloperoneal syndrome Kaeser type (OMIM:181400)
- DST (dystonin): lethal congenital contracture syndrome 12 (OMIM:621511, 1/1)
- HINT1 (histidine triad nucleotide binding protein 1): Autosomal recessive axonal neuropathy with neuromyotonia (ORPHA:324442, occasional)
- ITPR1 (inositol 1,4,5-trisphosphate receptor type 1): spinocerebellar ataxia type 29 (OMIM:117360, 1/1)
- LMNA (lamin A/C): Emery-Dreifuss muscular dystrophy 2, autosomal dominant (OMIM:181350, 1/1); Charcot-Marie-Tooth disease type 2B1 (ORPHA:98856, frequent)
- PMP22 (peripheral myelin protein 22): Charcot-Marie-Tooth disease type 1E (ORPHA:90658, frequent)
- REEP1 (receptor accessory protein 1): neuronopathy, distal hereditary motor, type 5B (OMIM:614751, 3/4)
- SACS (sacsin molecular chaperone): Charlevoix-Saguenay spastic ataxia (OMIM:270550, 18/18)
- TRPV4 (transient receptor potential cation channel subfamily V member 4): scapuloperoneal spinal muscular atrophy, autosomal dominant (OMIM:181405)
- TTN (titin): Tibial muscular dystrophy (ORPHA:609, frequent)
- VPS13A (vacuolar protein sorting 13 homolog A): Choreoacanthocytosis (ORPHA:2388, occasional)
- WASHC5 (WASH complex subunit 5): Autosomal dominant spastic paraplegia type 8 (ORPHA:100989, frequent)

Phenotype: Peroneal muscle atrophy
Atrophy of the peroneous muscles, peroneus longus (also known as Fibularis longus), Peroneus brevis (also known as fibularis brevis, and Peroneus tertius (also known as fibularis tertius).
Identifier: HP:0009049
Synonyms: Peroneal atrophy
Parent terms: is a Abnormal calf musculature morphology; is a Skeletal muscle atrophy
